Organism: Drosophila melanogaster
Source: FlyBase phenotype annotations (phenotypic class, or the anatomical structure affected)
Aspect: phenotypic class

Genes whose perturbation gives this phenotype (20):
- dec (defective chorion): dec<2> PMID:6418585; dec<2> (recessive) PMID:7286449
- dl (dorsal): dl<25> (dominant) PMID:2503422; dl<24> (dominant) PMID:2503422
- fs(1)A1001: fs(1)A1001<1> (recessive) PMID:7286449
- fs(1)A120: fs(1)A120<1> PMID:7286449
- fs(1)A1561: fs(1)A1561<1> PMID:6418585
- fs(1)A180: fs(1)A180<1> (recessive) PMID:7286449
- fs(1)A273: fs(1)A273<K1> PMID:6418585
- fs(1)A462: fs(1)A462<1> (recessive) PMID:7286449
- fs(1)A473: fs(1)A473<1> PMID:6418585; fs(1)A473<1> (recessive) PMID:7286449
- fs(1)A59: fs(1)A59<K1> (recessive) PMID:6418585
- fs(1)K1563: fs(1)K1563<1> PMID:6418585
- fs(1)K254: fs(1)K254<1> PMID:6418585
- fs(1)N: fs(1)N<2> (recessive) PMID:7286449
- Fs(2)Etr: Fs(2)Etr<1> (dominant) PMID:2503422
- Fs(2)Tld: Fs(2)Tld<1> (dominant) PMID:2503422
- Fs(2)Ugr: Fs(2)Ugr<1> (dominant) PMID:2503422
- Mcm6 (Minichromosome maintenance 6): Mcm6<K1214> PMID:6418585
- S (Star): S<Kojak> (dominant) PMID:10068471
- yl (yolkless): yl<11> PMID:6418585
- Yp1 (Yolk protein 1): Yp1<ts1> (dominant, heat sensitive) PMID:7286449

Phenotype: female sterile soma-dependent
A phenotype of female sterility due to defects in somatic cells of the ovary (FBbt:00006030), or of the products of these cells (such as eggshell).
Identifier: FBcv:0000369
Parent terms: is a female sterile
